Organism: Mus musculus
Source: miEAA, GO Annotations indirect mature

microRNAs (1):
- mmu-miR-24-3p

microRNA set: protein-tyrosine sulfotransferase activity (GO:0008476)
